Organism: Danio rerio
Source: FishEnrichr library GO Biological Process GeneRIF Predicted zscore
Set type: genes predicted for the term from their co-expression with genes already linked to it

Genes (106):
- hmcn2 (hemicentin 2)
- meis1b (Meis homeobox 1 b)
- meis3 (myeloid ecotropic viral integration site 3)
- dld (deltaD)
- frem1b (Fras1 related extracellular matrix 1b)
- boc (BOC cell adhesion associated, oncogene regulated)
- notch3 (notch receptor 3)
- rock2a (rho-associated, coiled-coil containing protein kinase 2a)
- neurog1 (neurogenin 1)
- sox9a (SRY-box transcription factor 9a)
- krt8 (keratin 8)
- prpf8 (pre-mRNA processing factor 8)
- arf1 (ARF GTPase 1)
- zbtb16a (zinc finger and BTB domain containing 16a)
- lama1 (laminin subunit alpha 1)
- quob (quattro b)
- gli2b (GLI family zinc finger 2b)
- ewsr1a (EWS RNA binding protein 1a)
- pdgfra (platelet-derived growth factor receptor, alpha polypeptide)
- zeb1b (zinc finger E-box binding homeobox 1b)
- inppl1a (inositol polyphosphate phosphatase like 1a)
- rpl22 (ribosomal protein L22)
- tbx1 (T-box transcription factor 1)
- cav1 (caveolin 1)
- cdh2 (cadherin 2, type 1, N-cadherin (neuronal))
- fgfr2 (fibroblast growth factor receptor 2)
- plod1a (procollagen-lysine, 2-oxoglutarate 5-dioxygenase 1a)
- yap1 (Yes1 associated transcriptional regulator)
- col18a1a (collagen type XVIII alpha 1 chain a)
- naca (nascent polypeptide associated complex subunit alpha)
- greb1 (growth regulating estrogen receptor binding 1)
- col1a1b (collagen, type I, alpha 1b)
- smo (smoothened, frizzled class receptor)
- tbx2a (T-box transcription factor 2a)
- frem3 (Fras1 related extracellular matrix 3)
- col2a1b (collagen, type II, alpha 1b)
- ajuba (ajuba LIM protein)
- foxc1a (forkhead box C1a)
- foxc1b (forkhead box C1b)
- gas6 (growth arrest specific 6)
- slit3 (slit homolog 3 (Drosophila))
- pitx3 (paired-like homeodomain 3)
- cdkn1ca (cyclin dependent kinase inhibitor 1Ca)
- tie1 (tyrosine kinase with immunoglobulin-like and EGF-like domains 1)
- fgf3 (fibroblast growth factor 3)
- dusp6 (dual specificity phosphatase 6)
- epha4a (eph receptor A4a)
- rpl36 (ribosomal protein L36)
- meox1 (mesenchyme homeobox 1)
- myh10 (myosin, heavy chain 10, non-muscle)
- vclb (vinculin b)
- cdon (cell adhesion associated, oncogene regulated)
- dla (deltaA)
- tpm4a (tropomyosin 4a)
- fn1a (fibronectin 1a)
- mdka (midkine a)
- alcama (activated leukocyte cell adhesion molecule a)
- creb3l2 (cAMP responsive element binding protein 3 like 2)
- tmem88a (transmembrane protein 88 a)
- ednraa (endothelin receptor type Aa)
- jam3b (junctional adhesion molecule 3b)
- hoxc9a (homeobox C9a)
- mmp15b (matrix metallopeptidase 15b)
- gata6 (GATA binding protein 6)
- notch1b (notch receptor 1b)
- vangl2 (VANGL planar cell polarity protein 2)
- flt4 (fms related receptor tyrosine kinase 4)
- wnt5b (wingless-type MMTV integration site family, member 5b)
- gli2a (GLI family zinc finger 2a)
- nkx2.7 (NK2 transcription factor related 7)
- pard6gb (par-6 family cell polarity regulator gamma b)
- efnb2b (ephrin B2b)
- ascl1a (achaete-scute family bHLH transcription factor 1a)
- ybx1 (Y box binding protein 1)
- lamb1a (laminin subunit beta 1a)
- gli1 (GLI family zinc finger 1)
- crabp2a (cellular retinoic acid binding protein 2, a)
- net1 (neuroepithelial cell transforming 1)
- smad1 (SMAD family member 1)
- adgra2 (adhesion G protein-coupled receptor A2)
- col4a6 (collagen, type IV, alpha 6)
- ephb4b (eph receptor B4b)
- sec31a (SEC31 homolog A, COPII coat complex component)
- ism1 (isthmin 1)
- gpc4 (glypican 4)
- her8a (hairy-related 8a)
- dlc (deltaC)
- fzd2 (frizzled class receptor 2)
- amotl2a (angiomotin like 2a)
- igf2bp1 (insulin like growth factor 2 mRNA binding protein 1)
- sox11a (SRY-box transcription factor 11a)
- hapln1a (hyaluronan and proteoglycan link protein 1a)
- fzd7a (frizzled class receptor 7a)
- unc45b (unc-45 myosin chaperone B)
- col4a5 (collagen type IV alpha 5 chain)
- sulf1 (sulfatase 1)
- cemip2 (cell migration inducing hyaluronidase 2)
- fras1 (Fraser extracellular matrix complex subunit 1)
- ephb4a (eph receptor B4a)
- egfl7 (EGF like domain multiple 7)
- tbx20 (T-box transcription factor 20)
- hoxd4a (homeobox D4a)
- wls (Wnt ligand secretion mediator)
- ackr3b (atypical chemokine receptor 3b)
- cdh5 (cadherin 5)
- fbn3 (fibrillin 3)

Set: endocardial cell differentiation (GO:0060956)
